Disease: Charcot-Marie-Tooth disease type 4D
Species: Homo sapiens
Database: Orphanet rare diseases and associated genes
Description: A form of Charcot-Marie-Tooth disease type 4 characterized by a childhood-onset of severe, progressive, demyelinating sensorimotor neuropathy manifesting with distal muscle weakness and atrophy, sensorineural hearing impairment leading to deafness (usually in third decade), severely reduced nerve conduction velocities, and skeletal, especially foot, deformities. Tongue atrophy has also been reported. It was initially reported in the Lom Roma community due to a common founder variant, and called hereditary motor and sensory neuropathy, Lom type. Other variants were reported since.
Identifier: ORPHA:99950
Parent terms: is a Charcot-Marie-Tooth disease type 4

Associated genes (1):
- NDRG1 (N-myc downstream regulated 1): disease-causing germline mutation(s), PMID:10831399 PMID:20301641
